Organism: Homo sapiens
Source: DisGeNET, curated associations
Class: Finding

Associated genes (16):
- ABCB7 (ATP binding cassette subfamily B member 7): score 0.30; CTD; 1 papers
- ARCN1 (archain 1 coat protein complex I subunit delta): score 0.30; CTD; 1 papers
- ATP7A (ATPase copper transporting alpha): score 0.30; CTD; 1 papers
- CACNA1A (calcium voltage-gated channel subunit alpha1 A): score 0.30; CTD; 1 papers
- CACNB4 (calcium voltage-gated channel auxiliary subunit beta 4): score 0.30; CTD; 1 papers
- CP (ceruloplasmin): score 0.30; CTD; 1 papers
- EGR3 (early growth response 3): score 0.30; CTD; 1 papers
- GABRA1 (gamma-aminobutyric acid type A receptor subunit alpha1): score 0.30; CTD; 1 papers
- GABRA4 (gamma-aminobutyric acid type A receptor subunit alpha4): score 0.30; CTD; 1 papers
- NPC1 (NPC intracellular cholesterol transporter 1): score 0.30; CTD; 1 papers
- SCN8A (sodium voltage-gated channel alpha subunit 8): score 0.30; CTD; 1 papers
- SLC2A1 (solute carrier family 2 member 1): score 0.30; CTD; 1 papers
- SOX2 (SRY-box transcription factor 2): score 0.30; CTD; 1 papers
- CACNA2D2 (calcium voltage-gated channel auxiliary subunit alpha2delta 2): score 0.30; CTD; 1 papers
- UROC1 (urocanate hydratase 1): score 0.30; CTD; 1 papers
- HCN1 (hyperpolarization activated cyclic nucleotide gated potassium channel 1): score 0.30; CTD; 1 papers

Disease: Ataxia, Motor
UMLS: C0278161
